Organism: Mus musculus
Source: Mouse Genome Informatics, Mammalian Phenotype annotations of single-gene genotypes

Genes whose perturbation gives this phenotype (1):
- Mgat4b (mannoside acetylglucosaminyltransferase 4, isoenzyme B): Mgat4b<tm1.1Jxm>/Mgat4b<tm1.1Jxm> PMID:20015870

Phenotype: decreased circulating prothrombin level
reduction in the blood level of an inactive plasma serine protease precursor produced in the liver in the presence of vitamin K which is proteolytically cleaved into active thrombin by the action of various components (as thromboplastin) of the coagulation cascade
Identifier: MP:0012222
Synonyms: decreased Cf2 level; decreased cogulation factor II level; decreased prothrombin level; reduced Cf2 level; reduced cogulation factor II level; reduced prothrombin level
Parent terms: is a abnormal circulating prothrombin level; is a decreased circulating protein level
